# TMEM39B

Organism: Homo sapiens
Source: miEAA, NPInter mature

microRNAs (14):
hsa-miR-1225-3p hsa-miR-1292-5p hsa-miR-141-3p hsa-miR-200a-3p hsa-miR-2110 hsa-miR-214-3p hsa-miR-218-1-3p hsa-miR-3142 hsa-miR-3180-3p hsa-miR-548q hsa-miR-595 hsa-miR-644a hsa-miR-675-3p hsa-miR-874-3p
